Organism: Homo sapiens
Source: Harmonizome dataset GeneRIF Biological Term Annotations
Set type: biological term
Association: gene-biological term associations from literature-supported statements describing functions of genes
Measurement: association by literature curation

Genes (26):
HMOX1, SREBF1, KCNH2, SPI1, TCF3, SP1, CPSF6, UBE2C, TAL1, HNRNPA1, NUDT21, ATAD2, NEUROD1, HBG2, ERCC4, PCDHA1, ERCC5, POLR2A, CDKN1A, CTSD, CD68, MED1, MYC, CTCF, KAT2B,
ESR1

Gene set: looping
